Organism: Homo sapiens
Source: Harmonizome dataset Allen Brain Atlas Adult Human Brain Tissue Gene Expression Profiles
Set type: tissue
Association: gene-tissue associations by differential expression of gene across tissues
Measurement: gene expression by microarray

High expression (982):
NDUFB9, VAV1, HS3ST5, NOS1, PITX2, HACE1, RGS8, CCDC14, PATE2, WDR41, SLC36A4, GLYATL1, ENPP1, PTPRH, TLX2, KCNMB2, DQX1, NTS, ZFHX4, FANCI, PLCE1, HSD11B1, GRB14, PTPRM, PRDM5,
SEC62, LGALS13, VRK1, LOC728819, DNAJB6, SLC25A15, NME2, ATP5F1E, RCAN2, CCDC91, CDT1, NID2, C4orf36, ARHGEF16, SLC61A1, CDCA8, ELOVL7, UAP1L1, SYK, NDNF, CARD14, LINC01260, COX5B, SIAH3, FABP6,
PLEKHG4, USP31, CAPN13, LPCAT2, FKBP2, GIPC1, CDH23, CCN3, CNN2, MICOS10, EHD3, EMC3, CCNB3, NME2P1, TTN, POMGNT1, DYRK2, ZNF705A, ECM1, MSRB2, PHKB, CACNA2D1, LYLDT1, ST3GAL4, LIPE,
ZNF705D, GRAP, LSM1, PRELID3B, ST8SIA1, XKR9, ZFHX4-AS1, POLR2M, LGI2, IGFBP1, CACNA1I, RPP25, PHLDA3, RENBP, PACSIN2, NOM1, HMOX1, DNAJC27, CYCS, MSH2, HCRTR2, CPS1, DOHH, ZFYVE19, PEX19,
GUCY1A2, NAP1L4, MGST3, TDP1, SLC6A1, SNX27, TMCC2, STMN4, MRPL51, COX6A1, CSRP2, INTS9, KCTD9P6, GZF1, KCNE5, ARRDC2, ATP5PO, PLBD1, AURKA, MRPL27, PDE6D, MTHFD2, SCAMP1, TULP4, MARCHF2,
KCMF1, NPNT, MPP2, HEBP1, ADM, CHRNA5, CCM2L, SMAD9, LMX1B, SETD9, HBEGF, NXPH1, GALNT6, SFXN4, SLC35E3, RHOV, HHATL, GCA, MYO16, RNF167, GBE1, AKTIP, SPART, KEAP1, SLC27A4,
DIP2B, ASB1, GALT, UGT2B17, FMO4, LOC100272217, PLPP1, PIGT, COBLL1, TMX2, AIFM1, AZGP1, PLAT, FAM20B, USP32, CMTM5, FIRRE, ATP5ME, FLVCR1-DT, NUDT16, SLC25A10, GMFG, KDR, CLN8, NME8,
SMOC2, IMPG2, NT5DC1, MITF, PAQR4, MLKL, SHE, MANF, BET1L, NEK3, ZSCAN20, PPP1R3E, TBC1D15, CLEC2L, PC, RNH1, USO1, CCDC9B, AKAP13, MKRN3, PHLDA2, MRPL21, AMPD3, STN1, ARHGAP22,
TMEM140, HIF3A, VMP1, DENND5A, PLAAT1, TSC22D4, COX14, FOXP2, CPA3, TRPC3, NDUFB7, HTR1E, COPA, GJB1, OR9Q1, SLC16A3, PNPT1, MTLN, SLC31A2, TFEB, EIF2AK3, OPTN, COXFA4L2, CA5B, KIAA1755,
NQO1, MIMS1, PCLAF, LCP2, CETN4P, USP30, ADIPOR2, CERT1, PLA2G4C, LYPD5, VPS18, EP400P1, CBX2, FAM177A1, CPD, ZNF174, LPGAT1, CYB561A3, TRIM16L, GLDN, USP40, PTER, SLC13A3, PAPPA, TTC7A,
ETFB, FAM135B, WHRN, CFL2, RBM19, CDIPTOSP, KLC1, LRRC52, TMEM87B, IRX6, LOC645195, ASPRV1, MPC1, AKAP19, SLC2A1, IMPA1, ZCCHC24, PAQR6, GLYATL2, DYNC1I2P1, SLC25A28, CENPQ, SOX10, TSLIG1, COL9A3,
NPCDR1, SYNGR2, GOT1, RPS19BP1, PSMD4, COL16A1, BNIP3L, NDUFA2, HARBI1, COX7A2, CBR1, HSD17B4, CYP27A1, FAM234B, TEKT4P2, CRYL1, FUT8, TMEM235, CAVIN1, FAM95C, RALB, PLEKHH2, PIK3C2B, RAB7B, LRRC36,
TJAP1, CISD1, CRYAB, HYAL2, E2F1, C19orf18, PTGDS, CA2, PLRG1, SPPL2A, SWI5, GNLY, RGS9BP, HPR, LZTS2, SVIP, CHADL, CLDND1, RGMB, EEPD1, GPIHBP1, PDCL, C12orf76, SILC1, PLOD2,
LIPC, KIF1C, DDX43, TRIM16, AFDN, LOC100131564, FGF10, KLHL7, DOK1, GPRC5B, PACS2, CHMP4A, KBTBD2, TCFL5, MRPL42, SDCBP, CENPN, BOLA2, UBE2F, HOMEZ, TBX2, TINAGL1, MS4A15, CLIP4, TRAF4,
PPARGC1A, TNS2, RBP7, LMTK1, BUD23, ITGAX, RHBDL2, SLC35D2, SLC1A1, HMSD, ATOH8, TMEM139, DBNDD2, PLLP, SASH1, NEAT1, STX4, TMEM125, PGGHG, QDPR, EMILIN2, BACE1, ACSM3, SEMA4D, TMEM70,
FAM221A, ATP10B, CENPE, GABRR1, CAVIN4, RAD51B, MAP4, UQCRQ, BTBD16, HPN, PKD1L2, GXYLT2, FAM149B1, WASF2, SNX29, DUSP22, TIMELESS, FAM228B, LCP1, CPPED1, INSIG2, PLAAT3, JAM3, PTPDC1, N4BP3,
P2RY2, KAZALD1, IL10RB, SLC25A35, TEKT5, ARL8A, ZBTB1, SMG5, ARV1, STAG3, MYBPC2, GTF2IRD1, MICALL1, ERICH4, LHPP, IPO13, NPC1, LPXN, TSEN15, MGME1, SLC38A1, GALNT14, JKAMP, CMC4, SNRPD2,
TMEM184C, PREX1, SLC11A2, MYO9B, SOD2, GOLGA1, MICOS13, KCNJ10, MRPS21, TP53INP2, LINC02870, ARHGAP24, FRMD5, DMBT1, SPCS2, ARHGAP17, LOC100131170, LINC00847, RRP1B, TMEM64, SPG21, DNM3, HIP1R, LHFPL3, MYL12A,
RGL3, HHAT, ENPP4, RGS16, LOC100130746, EFHD1, PRKCQ, LONP1, TALDO1, PLOD3, CADM2, ERMP1, FOXD4L4, CADPS, RLN2, SIPA1, CEP104, SQOR, ALDH3B1, MARF1, EMB, BAG1, PDE11A, SH3BP4, CAPN3,
SLCO3A1, LMNA, ZBTB17, ADA, KLK10, MYH15, ARHGAP23, IL10RA, IL23A, NOTCH1, ERLN, C1QL1, HLA-A, RAB29, RNASE1, TMEM42, COX4I1, FIS1, TSGA10, TMCO1, MBOAT1, TMEM98, MOCS1, TRPT1, SGPL1,
PLPP2, SLC6A11, MCRIP2, WNK1, CMC2, RNF14, GATD3, ERBB3, CDK18, ZBTB7B, CNTN2, COL9A2, CREB3L2, CTTN, AP3B1, LOC100270746, PPTC7, AGPAT4, CREB5, TMC8, CCNE2, SYT10, TMEM230, ATIC, HMBOX1,
MED11, DDR1, ZNF35, NRBP2, BEST1, ELF1, LRRCC1, PIGW, RBPJ, PCDHGA1, RABEP2, RNASEL, NCKAP5, TGM2, ABCA6, LDLRAD4, KIF26B, KCTD9, PAQR5, DNAJC13, THEMIS2, MATN1-AS1, RELL2, SLC6A12, DPP3,
CATSPER3, TMEM273, PDE8A, SLC48A1, GFER, CRIPTO, VMA22, TAF7, NDUFA6, SEMA3B, LOC440181, TMEM165, GIMAP4, OR1D5, HSPE1, OR5K3, DYNC1I2, PRX, SMAD6, PHLDB1, NDUFV3, PF4, DENND1C, GGACT, GRM3,
RAMP3, SLC35A2, SLC35B2, PCK1, SEPTIN8, IRAK3, GPBP1L1, KICS2, CCDC13, MAT2A, SWAP70, CPQ, GUCD1, NDRG1, LOC642441, RGCC, MTFR1, WASHC5, MID1IP1, SLC9B1P1, SMIM7, MND1, CCDC15, RDH12, DACT2,
CLEC14A, CYB5R2, RHNO1, TAF12, CPOX, SPG11, SUN2, NDE1, OGDHL, ALX1, DYNLT3, IDH3B, FXYD4, NKX6-2, FAM3A, PADI6, ZBED3, LANCL1, TPD52, SPRING1, CTNNA3, CPLANE2, WSB1, TFCP2L1, FTCDNL1,
SGMS1, NSMCE2, IDH3A, KCTD18, GALK2, CARNS1, NDUFS1, SLC4A8, TMC4, FOXL2, RNF113A, DEXI, C1orf174, SRARP, TIMMDC1, PI16, LAMTOR4, TMEM63A, NUDCD2, PSEN1, RPL23AP64, TSPAN2, NAA38, HS1BP3, POPDC1,
SCAMP1-AS1, SNX6, TBC1D22A-AS1, SLC25A3, CARF, SLC30A10, ANKRD44, HCG9, COMTD1, HEG1, LACC1, MTFR1L, UBE4B, CLCN5, RAD54B, FBXO7, CDH19, NOC3L, KCNMB3, MRPL50, HACL2, EIF2AK1, TRAM2-AS1, SMIM29, MRPL47,
MRPL2, PACSIN3, FANCF, TMEM141, LIMK1, MAP9, DNAJC18, ORMDL2, AGPAT4-IT1, LITAF, GABRP, MTMR2, PLGRKT, ASCL1, C1QTNF8, RNF144B, PLA2G1B, SLC25A19, SEC22C, SIGLEC11, GIMAP8, MYC, AAMDC, TMBIM4, C18orf54,
CTNS, SGK1, TIE1, PRPSAP1, LOC728533, SLC9B1, CHST6, NEMP2, MYADML2, P2RX7, EFS, TBC1D17, TMEM229A, NINJ2, AIF1L, MYOT, MAPDA, LINC00174, DAPK2, ALDH1A2, ITGA2, TRIM56, STXBP6, FGF7, ECHDC1,
PEX16, RHBDD1, LIPA, RECQL5, SHC4, WDFY4, PRR5L, APOL2, ADAMTS4, RAB9BP1, WNT11, ZNF24, RACGAP1, PMP22, E2F7, AGPAT2, RET, DHODH, CES5A, OOEP, CEP85, HIBADH, TGFB3, NDUFA3, C2CD4D,
ADH5, GALNS, CYB561D2, GIMAP5, SEC61A2, PSMD12, CPB1, ANXA3, GIMAP1, DFFA, MRPL12, ZFPL1, ROBO2, CD70, LOC441454, MRPS9, NTNG2, IMMT, ZNF691, NOMO1, BRCA1, CRTC3, PFDN2, PAOX, ZNF488,
ACTRT1, ZNF165, ENDOD1, SERPINB9, ARCN1, GJC2, MOBP, GPR108, GNPTG, SIX1, PPP1R14A, GANC, ABL1, GK5, TIMM22, AHSA2P, FBXO32, RFXANK, MRPL9, FGF7P6, RSU1, ABCA2, ZKSCAN1, TMEM245, CD274,
ENOPH1, TBX3, PTAFR, KIF13B, TAPBPL, CDC14B, MED20, ACAD11, ZC3H13, PIGM, MRAP, TMEM256, ALG11, MLYCD, GEMIN8, ACER3, HDAC2, PPFIBP2, ALAD, SH3TC2, HCG4B, GARIN5A, GPANK1, PLIN3, AKR1A1,
CTSV, HTRA1, SERINC1, CDS1, CFAP144P1, COPG1, TAX1BP1, ENPP6, MAP7D1, C6orf136, VAMP3, RER1, MTHFSD, URB1, VGLL3, TMC7, SFR1, GDAP2, PBX3, KNOP1, TMC6, JPT2, PTP4A2, RNF130, PCSK6,
GAL3ST1, PLEKHG3, C1orf122, VKORC1, ADGRE5, SH3PXD2A, ANKRD18A, TACC3, ARSA, C1QTNF6, MAPKAP1, PXK, LOC728743, COX7B, NEFL, EAF2, RCBTB1, ITPKB, TLN1, SEC23A, MTMR10, CPEB1, SLF2, HESX1, RPL23AP82,
STX16, HAPLN2, PAIP2B, SOCS4, NCOA4, EPHA8, DDT, TLE4, RXRG, ANKRD34B, UPB1, DTD2, MYO1F, URB1-DT, PRR18, ENGASE, DEPDC7, CPM, CBX4, SRD5A3, CLCN4, S1PR5, TNFRSF10C, MYO6, CA5A,
GIMAP7, FHDC1, C21orf91, LDHD, SMIM14, LDB3, MVB12B, NSUN4, TEKT4, INTS13, DDIT3, AMACR, SERTAD4-AS1, PRRG1, TARS1, LAT2, MINDY1, TAPT1-AS1, HLA-DMA, RELT, PIP4K2A, CCDC25, GAS6, LILRA4, GLUL,
ACSL5, RIMOC1, MRPL15, CIAO2A, HSD17B11, SLAIN1, GHITM, DIPK2B, MBP, RASSF2, MIEN1, DMRT2, FAM162A, CCDC159, RBPJL, TTLL7, CD22, FMO1, AP3M1, MTURN, MYLK2, RNF13, CORO1B, LAMP1, IP6K3,
OR8S1, MARCKSL1, SLC5A11, LOC100289361, FAXDC2, MSTO1, NCBP3, GOT2, DNAJC1, CD82, SPATA13, C10orf90, UBE2A, PITPNA, LINC03122, TRAF3IP3, TRIP10, GNAI3, RHOG, DST, ENTPD1, DMRTC2, GLA, KATNAL2, VWF,
SGK2, MYO1D, SLC6A6, UQCC3, ATP10A, IL36A, LACTB2

Low expression (565):
PHOSPHO2, NPTX1, H4C4, NRG1, CITED2, CDH22, CALB1, HNRNPLL, BRINP3, FXYD6, IRAK1BP1, TLL1, NTNG1, RELN, H4C14, LRRC3B, CFAP92, CDKL1, FSTL5, LOC253842, KIAA1549L, SHISAL1, GRIA4, ARL9, ZFPM2,
PCP4L1, RSPO3, FIGNL2, TMX3, KRTAP26-1, CEP112, RSL24D1P11, NUDT4B, EPCIP, CYP26B1, FNDC9, IGFBP5, UNC13C, MYRIP, PTGFR, SOCS2, TBC1D1, MOCS3, CDH10, MAN1C1, TTC39C, SCARF2, NLGN2, CD24, ZCCHC12,
CHRNA1, H4C9, RCN1, KITLG, PTK7, HS3ST1, GAL, LOX, SORBS1, H2AC4, CDH2, DGKH, SCGB3A1, SORBS2, GABRG3, MED21, RSPH10B, EML6, CXCL5, TRHDE, IER5, ARID1B, ANKRD19P, SUSD4, ADAMTSL1,
PENK, YIPF7, AMOTL1, FXYD7, RALGPS2, TMEM131, B3GNT4, RIPOR2, NAB2, CYS1, DNAH2, SHROOM3, DPP6, GSTM5, RIT2, PPAT, NRXN3, LIN7A, TMEM74, CCDC181, GAD2, ZKSCAN7, HBZ, CEP57, LOC100128416,
HECTD2, RNF145, TPH2, SMN2, TPTE2P6, TAPBP, ADGRB3, SPATS1, FHL1, NELL2, LAMB1, PANK3, GK3, BANK1, ZNF773, GLRA2, NTRK3, GABRA2, EHBP1, NR2F1-AS1, H4C2, NOS1AP, FAM182B, PRRT2, RSL24D1,
RAE1, CTNNB1, ZNF549, PRR19, H4C3, XKR7, SPON2, NWD2, ARB2A, CADPS2, EPHA6, LOC100132147, PCSK2, FABP7, CNTN1, PTGR3, ZNF829, GINS1, PRPH2, LOC100129321, ZNF726, ARSK, SUMO1, AARD, HHIPL1,
OBSCN-AS1, FYN, PCP4, METTL5, AP1S3, CDC42EP3, SACK1D, RBFOX2, NLGN1, ASIC2, MTARC1, GNAZ, AVL9, PA2G4, H4C13, OR5T2, PRKG1, N4BP2L1, ZNF391, GRM8, COLQ, SPINK2, PLXNC1, CAPRIN1, CCPG1,
DYNC2H1, MCTP1, UBE2W, PPP4R4, DLGAP3, PNOC, OGFR, SLITRK4, ADRA1A, PRP4K, TRIM33, SSX2IP, LONRF1, PTEN, VWC2, KCNH1, NIPSNAP3B, SCGN, RGN, ARL15, CSMD1, ZCCHC18, KCNQ5, CEACAM7, CMTR1,
FBXO11, NOPCHAP1, GALNT17, PTCHD1, GABRB3, C5orf24, TPTE2P1, AKAP14, LRRN1, SSBP3, TBL2, PRKCE, RPRML, NAF1, NEURL3, MCM6, MAPK1, C18ORF21, RASGRP1, ZNF804A, ZHX1, SLC32A1, NEUROD2, CBS, ZFP82,
ENTPD7, ADM5, WIPF3, AXIN2, TFDP1, DPP10, GRIK3, SPHKAP, KCTD1, VHLL, ZNF256, NXPH2, AHDC1, PRSS2, WIF1, SLITRK5, SP8, SETD5, TMEM132E, ZNF772, LOC728637, SUPT16H, NGB, LYRM2, CCDC32,
COL21A1, PRSS3, NPR2, TMEM158, GAD1, ANKRD13C, ANAPC7, SESN1, OLFM3, PIK3R2, ZNF91, S100A7, ANKRD6, IPMK, LRRTM3, FGD1, LGALSL, LPIN2, MED6, STK17B, INSM1, LOC729409, ZNF350, KRT5, GNB3,
LRRN3, PXYLP1, ARL14EP, SULF1, MRPS30, LOC646127, KCNAB1, RAB11FIP1, PRSS3P2, PCDHA9, ZCCHC14, LOC646517, SMARCE1, ODF2L, CAMK2D, PTPRR, GPR15LG, H4C11, TIPE1, ZNF341, ADAMTS16, MMP16, DYRK1B, RTN4R, USP22,
CAMSAP3, TSHZ1, PRSS1, CTBP2P5, CAPN5, ZNF510, MYH7, RASA4CP, CIRSR, TIAM1, EIF3E, NOP56P2, PAFAH1B3, TMEM151B, ITGA4, SLC46A2, WNT2, SSBP4, KRTAP5-AS1, AUNIP, GPR135, ZNF583, ABCA11P, LINC03124, LINC00473,
PDE4C, SLC8A1, TUSC1, BRINP1, CACNA1A, ZNF282, MRPS10, H2BC5, DCHS1, BMAL2, HMGB1P16, OSGIN2, ERICH3, MIDEAS, C8orf76, CARMIL1, GSTM3, TMEM65, UBE2I, OPRM1, NYAP2, LAMP5, NBEA, FAM171B, GABRA4,
RIMS2, CCDC177, IQSEC3, COL19A1, GPR83, TOR2A, GRM6, CACNB3, ZNF37BP, C10orf67, BACH2, ZC3H14, AREG, HDIP1, HDAC9, PPM1K, PTPN3, RAB9B, SPMIP2, CRH, GPR22, CFAP91, SLIT1, CHSY3, ORC5,
CSNK2A3, GRIK1, SLITRK3, EEFSEC, OPRK1, MAP3K5, RIOX1, CNOT7, SERPINI2, EXOC6, TPM1, NKPD1, DCAF15, LRP8, TRNT1, ZNF733P, FBXW12, PGLYRP2, CTAGE1, DEAF1, ADORA2B, ZFAND5, AGBL3, LOC401777, GPRIN1,
CHMP3, CRIP3, CCT8, DGKK, IQSEC2, TSTD1, DENND4A, TMEM231, ADGRV1, ZNF214, CNNM1, TRIO, C14orf132, ZC3H12B, ZNF614, EPB41L5, ALPI, MIEF2, SDHAF4, VWA5B2, ADRA2A, TERF1, LOC401805, HIPK3, BOD1,
PPP1R12A, ZNF354B, ARL3, GALR1, HPSE, TCP10L3, RRH, LRRC74BNL, RNF112, DUSP11, H4C6, LOC100133131, RPRM, FGF14, C8orf33, GPR21, IBSP, NEURL1, HNRNPCL1, CDH18, PDE4DIP, RABL2B, UBAP2L, KCNG1, NSD3,
SUMO2, GGT6, CPSF6, RWDD2A, NCAM1-AS1, PRKCI, ZNF74, ATP2B4, CLU, FNBP1L, NR2F1, LOC440461, MGAT4C, PRKD1, ILDR2, THUMPD2, AVPR1A, CDHR3, ZNF551, KCNK12, KRT1, ZNF518B, SLC12A1, ZNF530, SYBU,
MRPL42P5, H4C5, DACT1, RARRES1, PTGR1, ZNF780B, TRPC4, CBLN2, SCARA5, MTFMT, IQCC, RBFOX3, SAP30BP, H2BC10, CNIH2, B3GALNT1, CREB3L1, DDX6, SMARCB1, RIF1, JAZF1, SATB1, FAM171A2, ZNF519, CACNB2,
DOC2A, PMS1, LOC100128398, GLIS1, NRK, DGKG, POMK, MTUS2, PLPP5, RTN4RL1, PITPNM3, FGF13, STMND1, CNOT9, C2orf81, ZNF154, ATCAY, GCNT2, ADNP, CCDC178, DUSP26, CEP89, AK4, CD247, GPC4,
NR3C1, LYPD6, BTN3A3, PSPC1, PVT1, PUS7, DTX2P1-UPK3BP1-PMS2P11, CEACAM19, TXLNB, GPHN, SOSTDC1, PTH2R, DGKE, PTBP3, HERC4, JPH4, GALNT5, LOC730101, SPARCL1, CDH3, MEIS2, ZNF454, ZNF37A, PSIP1, CAMKK1,
BLOC1S4, CDCA7, LINC01551, POLD3, CTHRC1, PRCC, USP32P1, NPR3, GMEB2, MAGEE1, GPA33, MCF2L2, FZD3, FRY, PNCK

Set: subthalamic nucleus, left
